# Clostridium sordellii

Organism: Homo sapiens
Source: Enrichr library Rare Diseases AutoRIF Gene Lists
Set type: genes associated with a disease
Resource: https://amp.pharm.mssm.edu/geneshot/

Genes (75):
- AGTR2 (angiotensin II receptor type 2)
- AKT1 (AKT serine/threonine kinase 1)
- APOE (apolipoprotein E)
- ARHGEF1 (Rho guanine nucleotide exchange factor 1)
- AXL (AXL receptor tyrosine kinase)
- BCL2L1 (BCL2 like 1)
- BCR (BCR activator of RhoGEF and GTPase)
- BID (BH3 interacting domain death agonist)
- C2 (complement C2)
- C3 (complement C3)
- C5 (complement C5)
- C6 (complement C6)
- C7 (complement C7)
- CA2 (carbonic anhydrase 2)
- CASP3 (caspase 3)
- CASP8 (caspase 8)
- CD46 (CD46 molecule)
- CDC42 (cell division cycle 42)
- CPD (carboxypeptidase D)
- CPE (carboxypeptidase E)
- CYP3A4 (cytochrome P450 family 3 subfamily A member 4)
- CYP3A5 (cytochrome P450 family 3 subfamily A member 5)
- DDIT3 (DNA damage inducible transcript 3)
- EEF1A1 (eukaryotic translation elongation factor 1 alpha 1)
- EPS15 (epidermal growth factor receptor pathway substrate 15)
- F9 (coagulation factor IX)
- FAS (Fas cell surface death receptor)
- GSK3B (glycogen synthase kinase 3 beta)
- HRAS (HRas proto-oncogene, GTPase)
- IL10 (interleukin 10)
- INS (insulin)
- LCT (lactase)
- LPA (lipoprotein(a))
- MAPK14 (mitogen-activated protein kinase 14)
- MAPK8 (mitogen-activated protein kinase 8)
- MARCO (macrophage receptor with collagenous structure)
- MEF2C (myocyte enhancer factor 2C)
- MSC (musculin)
- NANS (N-acetylneuraminate synthase)
- NFKBIA (NFKB inhibitor alpha)
- NOS3 (nitric oxide synthase 3)
- PAK1 (p21 (RAC1) activated kinase 1)
- PAK3 (p21 (RAC1) activated kinase 3)
- PDGFRB (platelet derived growth factor receptor beta)
- PI3 (peptidase inhibitor 3)
- PIR (pirin)
- PLAT (plasminogen activator, tissue type)
- PLD1 (phospholipase D1)
- POR (cytochrome p450 oxidoreductase)
- RAC1 (Rac family small GTPase 1)
- RAF1 (Raf-1 proto-oncogene, serine/threonine kinase)
- RALA (RAS like proto-oncogene A)
- RALB (RAS like proto-oncogene B)
- RAP1B (RAP1B, member of RAS oncogene family)
- RAP2A (RAP2A, member of RAS oncogene family)
- RAPGEF4 (Rap guanine nucleotide exchange factor 4)
- REN (renin)
- RHO (rhodopsin)
- RHOA (ras homolog family member A)
- RHOB (ras homolog family member B)
- RHOC (ras homolog family member C)
- RHOD (ras homolog family member D)
- RHOG (ras homolog family member G)
- SMPD1 (sphingomyelin phosphodiesterase 1)
- SRC (SRC proto-oncogene, non-receptor tyrosine kinase)
- TAT (tyrosine aminotransferase)
- TERT (telomerase reverse transcriptase)
- TF (transferrin)
- TLR2 (toll like receptor 2)
- TLR6 (toll like receptor 6)
- TNF (tumor necrosis factor)
- TOX (thymocyte selection associated high mobility group box)
- TPM3 (tropomyosin 3)
- TYR (tyrosinase)
- YBX1 (Y-box binding protein 1)
